RP11-472B18.2
Homo sapiens, miEAA, NPInter mature

microRNAs (4):
- hsa-miR-181b-3p
- hsa-miR-4262
- hsa-miR-501-3p
- hsa-miR-502-5p
